Organism: Macaca mulatta
Source: Gene Ontology annotations
Aspect: molecular function
Evidence codes: IEA electronic annotation

Genes annotated directly: enables, IEA (9):
- HSF1 (heat shock transcription factor 1)
- HSF2 (heat shock transcription factor 2)
- NCOA2 (nuclear receptor coactivator 2)
- RXRA (retinoid X receptor alpha)
- SMYD3 (SET and MYND domain containing 3)
- VAX1 (ventral anterior homeobox 1)
- VAX2 (ventral anterior homeobox 2)
- ZC3H8 (zinc finger CCCH-type containing 8)
- ZNF350 (zinc finger protein 350)

GO term: RNA polymerase II intronic transcription regulatory region sequence-specific DNA binding
Binding to an RNA polymerase II intronic DNA sequence that regulates the transcription of the transcript it is contained within.
Identifier: GO:0001162
Parent terms: is a RNA polymerase II transcription regulatory region sequence-specific DNA binding; is a intronic transcription regulatory region sequence-specific DNA binding
